# reduced pathogen accumulation

Organism: Caenorhabditis elegans
Source: WormBase phenotype annotations

Animals exhibit a reduction in pathogen accumulation, persistent colonization, and luminal distension of the intestine.

Genes whose perturbation gives this phenotype (9):
- aco-1 (Cytoplasmic aconitate hydratase): (RNAi) WBPaper00045693
- arr-1 (Beta-arrestin arr-1): (allele) WBPaper00041568
- atfs-1 (Stress activated transcription factor atfs-1): (allele) WBPaper00045829
- F56A8.3 (Disease resistance R13L4/SHOC-2-like LRR domain-containing protein;uncharacterized protein): (RNAi) WBPaper00046695
- nol-6 (Nucleolar protein 6): (RNAi) WBPaper00035215
- npr-9 (Galanin-like G-protein coupled receptor npr-9): (allele) WBPaper00049576
- spg-7 (AFG3-like protein spg-7): (RNAi) WBPaper00045829
- Y47G6A.15 (DUF148 domain-containing protein): (RNAi) WBPaper00045829
- Y47G6A.36 (ncRNA): (RNAi) WBPaper00045829

Identifier: WBPhenotype:0001866
Parent terms: is a pathogen load variant
